Set: MRPL18
Species: Homo sapiens
Database: Enrichr library huMAP
Set type: proteins that physically interact with the named protein or belong to its complex
Resource: http://proteincomplexes.org/

Genes (37):
MRPL2, MRPL50, MRPL30, MRPL37, MRPL51, MRPL28, MRPL12, MRPL58, MRPL11, MTERF3, MRPL43, MRPL47, MRPL21, MRPL35, MRPL3, MRPL38, MRPL10, MRPL4, MRPL14, MRPL48, MRPL22, MRPL57, MRPL39, MRPL13, MRPS18A,
MRPL17, MRPL46, MRPL32, MRPL9, MRPL27, MRPL20, MRPL55, MRPL41, MRPL19, MRPL24, MRPL34, MRPL16
